# trophectodermal cell differentiation

Organism: Sus scrofa
Source: Gene Ontology annotations
Aspect: biological process
Evidence codes: IEA electronic annotation

The process in which a relatively unspecialized cell acquires the specialized features of a trophectoderm cell.

Genes annotated directly: involved in, IEA (4):
HOPX, HAND1, CNOT3, CNOT1

Identifier: GO:0001829
Synonyms: trophectoderm cell differentiation
Parent terms: is a cell differentiation; part of blastocyst formation
